Organism: Homo sapiens
Source: Enrichr library ChEA 2022
Set type: target genes near binding peaks of a transcription factor in ChIP experiments
Resource: https://maayanlab.cloud/chea3/

Genes (271):
ABCC4, AGPAT5, AK2, AKAP1, ALK, AMPD3, ANAPC11, ANKFY1, ARHGAP11A, ASPH, ATG12, AURKB, BLK, BOLA3, C1QL4, CA12, CABP1, CACNB4, CAMKK1, CAPN7, CCDC15, CCNB1IP1, CDC25A, CDC6, CDC7,
CDCA3, CDCA8, CDH18, CDRT4, CHEK1, CHIC1, CHM, CHPT1, CKLF, CLCN6, CLDN10, CLDN23, CLEC4A, CLN6, CLPB, CLYBL, CNTFR, COL21A1, COX17, COXFA4, CPEB4, CPLX2, CREB3L4, CREB5, CRLF3,
CTAG2, CUL3, CYP27B1, CYP39A1, DARS2, DBF4B, DCHS2, DCLRE1C, DCP2, DCTN6, DCUN1D2, DCX, DDX4, DEFB116, DIDO1, DOCK3, DTL, DTWD2, EAF2, EEF1A1, ELL3, ELMOD1, EME1, EMG1, ENSA,
EPB41L4B, EPM2AIP1, ERBB4, ERICH1, ERN2, ESRRG, ETV5, FAM111B, FARP1, FBXO16, FEN1, FOXM1, FOXRED1, FRY, FZD3, GAN, GAP43, GATA2, GHITM, GPLD1, GPR3, GPRASP1, GRID1, GTF3A, GTPBP8,
HAL, HDDC3, HDHD2, HERC2, HLA-DPB1, HMGB3, HSD17B2, INA, INPP4A, INPP5D, IQCB1, IQGAP2, IRX5, ITGB3BP, IVNS1ABP, JAGN1, JAM2, KCNC2, KCTD16, KHDRBS3, KIAA0753, KIF11, KIF22, KIF4A, KLHL3,
KNTC1, LIG1, LIPT1, LSM3, LYAR, MAD2L1, MANEAL, MBTD1, MC4R, MEIS1, METTL1, MLH1, MMACHC, MPEG1, MPL, MRPL13, MRPL21, MRPL27, MRPL39, MSH5, MSR1, MSX2, MTBP, MYO5B, NCLN,
NEFH, NFATC3, NGLY1, NIP7, NLN, NME2, NOSTRIN, NOVA1, NPL, NR6A1, NRG1, NUDCD1, NUFIP1, NUP93, OAS3, OR4K2, PAG1, PAQR5, PASK, PBX4, PCDH7, PCDHB10, PDE4A, PELP1, PFAS,
PFDN4, PHF19, PHF20L1, PHF5A, PIGF, PIK3AP1, PIM1, PITX2, PLXNC1, POFUT1, POGZ, POLD3, POU4F1, PPFIA3, PPIL6, PPM1B, PPP5C, PTGER2, PTPRC, PUS7L, RABL3, RAD18, RAD51AP1, RAET1E, RANBP17,
RARRES1, RASSF5, RBBP6, RECQL5, RFT1, RPS15A, SAAL1, SACS, SAE1, SART3, SENP8, SGK2, SGK3, SH3RF2, SHC4, SLC22A13, SLC26A2, SLC2A4, SLC4A8, SLC5A4, SLC6A15, SLC7A2, SLC9A8, SLCO5A1, SMPD3,
SPRR3, SPRY3, ST8SIA4, STIM2, STRBP, STX18, SYT15, TAP2, TBXAS1, TEC, TEX2, TGFBR1, TIMELESS, TMEM126B, TMEM31, TMEM38B, TROAP, TTK, TTLL11, UBE2C, USP1, USP2, USPL1, WDFY2, WDR33,
WDR4, WDR76, XPO7, XRCC4, ZBTB9, ZNF239, ZNF283, ZNF300, ZNF320, ZNF420, ZNF502, ZNF524, ZNF543, ZNF556, ZNF573, ZNF660, ZNF671, ZNF678, ZNF706, ZNF77, ZWILCH

Gene list: MYCN 21190229 ChIP-Seq SHEP-21N Human
Study: PMID:21190229
